Madelung Deformity
Homo sapiens, DisGeNET, all sources

UMLS: C0152441
Class: Congenital Abnormality

Score 0.1 to 0.3 (7):
- SHOX (SHOX homeobox)
- EXT1 (exostosin glycosyltransferase 1)
- EXT2 (exostosin glycosyltransferase 2)
- GJA1 (gap junction protein alpha 1)
- GDF5 (growth differentiation factor 5)
- NIN (ninein)
- ASXL3 (ASXL transcriptional regulator 3)

Score below 0.1, mostly text-mined (1):
GNAS
